METHSCOPOLAMINE
Homo sapiens, DGIdb

Targets (5):
- CHRM1 (cholinergic receptor muscarinic 1): inhibitor; GuideToPharmacology, TEND, TdgClinicalTrial
- CHRM2 (cholinergic receptor muscarinic 2): inhibitor; GuideToPharmacology, TTD
- CHRM3 (cholinergic receptor muscarinic 3): inhibitor; GuideToPharmacology, TTD
- CHRM4 (cholinergic receptor muscarinic 4): inhibitor; GuideToPharmacology
- CHRM5 (cholinergic receptor muscarinic 5): inhibitor; GuideToPharmacology
